Organism: Drosophila melanogaster
Source: Alliance of Genome Resources curated wild-type expression

Genes expressed here (6):
- cry (cryptochrome): (adult stage, in situ reporter) PMID:28552314; (wandering third instar larval stage, in situ reporter) PMID:18302156
- cwo (clockwork orange): (adult stage, immunohistochemistry) PMID:18375860; (adult stage, in situ reporter) PMID:18375860; 1 more
- FMRFa (FMRFamide): (adult stage, in situ reporter) PMID:16856134
- per (period): (adult stage, in situ reporter) PMID:16856134; (adult stage, in situ reporter) PMID:10842219; 3 more
- Rh7 (Rhodopsin 7): (adult stage, in situ reporter) PMID:28840790
- tim (timeless): (adult stage, RNA in situ) PMID:16938865; (adult stage, in situ reporter) PMID:17099895

Further genes annotated to more specific terms (61):
Hr51 NPF qsm crc CNMa Pdp1 Clk Mef2 Nlg4 for CG1275 cyc Dh31-R dimm nAChRalpha5 CCHa1 CG13248 Nplp1 mael ChAT nmo Srrm1 vri Wdr82 Shaw
l(2)Mai179 Dad HisCl1 Phm slgA CkIIalpha CCHa1-R Pdfr wake dco Dh31 nemy CG7785 dsx dysc Atx2 AstC TrpA1 cu upd1 TfAP-2 Pdf Rdl gl Gfrl
AstA Tdc2 Pura VGlut ITP Slob Bx oc aus sNPF Lgr3

Structure: pacemaker neuron
Neuron that supports clock-gene oscillations under light:dark cycles or constant conditions, and participates in control of the diurnal rhythm of the organism. Molecular oscillation of Period and Timeless expression levels are central to the molecular mechanism of pacemaking, and are key criteria for defining a pacemaker cell (Kaneko, 1998).
Identifier: FBbt:00006048
Synonyms: clock neuron
Parent terms: is a neuron
Child terms with annotated genes: adult pacemaker neuron (66); larval pacemaker neuron (12); pupal pacemaker neuron (4)
